# skin fibroblast cell line

Organism: Homo sapiens
Source: Harmonizome dataset TISSUES Text-mining Tissue Protein Expression Evidence Scores
Set type: tissue
Association: protein-tissue associations from automated text-mining of biomedical literature
Measurement: association by text-mining

Genes (195):
LIG1, DNAJA3, MMP1, ZNF74, ECM2, BLTP1, COL1A2, TRIM16, ACKR1, MCRS1, RAD23A, MMP21, PDCD6IP, CFAP410, MITF, AKAP8, DEFB105B, ACAT2, TP53, MC1R, PEX1, CALY, ABCD3, HSF4, RUVBL2,
RPL29, TYR, RFC5, GPC4, RFC3, ZNF222, LILRP1, RFC4, MCRIP2, NLRP2, RPL5, HOXB6, COL1A1, LIG3, TERT, PSD, IFIT2, KDM6A, PLK1, EPS8, MMP26, UPK2, TMBIM4, RFC1, H2AX,
IRF3, ZEB1, CDC25C, PARP1, MFN1, RIPK2, FN1, CHEK1, PRP4K, TLK1, ACAT1, FLG, CASP3, PSG9, STK4, PLK2, ATM, BAX, JUN, HOXA5, CHEK2, WRN, TCF12, MAP4K5, PRKD3,
PLK4, TIMP1, PDIA3, MMP3, CDK7, DNM1L, HDAC9, HOXB7, CDC25B, ANGPT2, CAT, RFC2, DKK3, ACACA, SRSF2, EGFR, FGF2, BIRC5, GLB1, EREG, AKAP13, HBEGF, FOS, CDK9, AFF2,
ASGR2, COL3A1, ASGR1, MFN2, ANGPT1, SIRT1, MARK2, CENPV, PDSS1, PCNA, SMN1, FMOD, IL17A, CDKN1A, CSF2RA, MMP13, LIG4, FGR, AKT1, ERCC2, FES, VCL, HSPA5, ITGB4, HSPA9,
DYRK1A, TKT, AURKB, XPA, SMN2, PSEN2, PHB1, HDAC3, CEBPD, XRCC1, MMP9, JAG2, EPB41L4A, SUGP1, TTK, PTGDS, FAM20C, GYPC, CREBBP, PTGIS, DDX19B, CDC25A, TIMP2, SFRP1, SRSF1,
TBXAS1, UBE2K, ANXA5, SMARCA4, PI3, LUM, MAPK8, PNP, GADD45A, PTGIR, CASP7, PPP1R12A, ATIC, FGFR2, CD46, FGF7, COMT, EDNRA, IGHV3-30, CTSB, FASN, CTSD, ADA, MAPK14, ITGA2,
PROM1, TNC, MDM2, ACTB, ACTG1, ADCY2, THRB, RAC1, IL11, TNFSF10, KRAS, RHD, ID1, CASP9, GJA1, CDKN2A, TGFB1, CXCL2, DCT, DKK1
